# inositol-1,4,5-trisphosphate 3-kinase activity

Organism: Schizosaccharomyces pombe
Source: Gene Ontology annotations
Aspect: molecular function
Evidence codes: IBA biological aspect of ancestor; IEA electronic annotation

Catalysis of the reaction: 1D-myo-inositol 1,4,5-trisphosphate + ATP = 1D-myo-inositol 1,3,4,5-tetrakisphosphate + ADP + H+.

Genes annotated directly (2):
- arg82 (inositol polyphosphate kinase): enables, IEA; IBA
- kcs1 (inositol polyphosphate kinase): enables, IBA

Identifier: GO:0008440
Parent terms: is a inositol trisphosphate kinase activity
